Relations of Homo sapiens LY96 in curated interaction databases, through Pathway Commons

LY96 interacts with CALM1 (BioGRID) [PMID 15840729]; CALM2 (BioGRID) [PMID 15840729]; CALM3 (BioGRID) [PMID 15840729]; CDKN2C (IntAct/BioGRID) [PMID 21988832]; HMGB1 (IntAct) [PMID 20547845]; LCN2 (IntAct/BioGRID) [PMID 32296183]; LY86 (IntAct/DIP) [PMID 19060881]; MESD (IntAct/BioGRID) [PMID 32296183]; MLH1 (IntAct/BioGRID) [PMID 27229929]; SMARCB1 (IntAct/BioGRID) [PMID 27229929]; TLR2 (BioGRID/HPRD) [PMID 11160242]; TLR4 (BIND/IntAct/DIP/BioGRID/HPRD) [PMID 10359581, 11976338, 15728506, 17803912, 19060881, 19252480 and 2 more].
LY96 is in a complex with TLR4 (IntAct) [PMID 12360211, 14609719, 14681455, 19252480, 33576548, 34180006].